Set: hsa-miR-493
Species: Homo sapiens
Database: Harmonizome dataset TargetScan Predicted Nonconserved microRNA Targets
Description: microRNA 493. microRNAs (miRNAs) are short (20-24 nt) non-coding RNAs that are involved in post-transcriptional regulation of gene expression in multicellular organisms by affecting both the stability and translation of mRNAs. miRNAs are transcribed by RNA polymerase II as part of capped and polyadenylated primary transcripts (pri-miRNAs) that can be either protein-coding or non-coding. The primary transcript is cleaved by the Drosha ribonuclease III enzyme to produce an approximately 70-nt stem-loop precursor miRNA (pre-miRNA), which is further cleaved by the cytoplasmic Dicer ribonuclease to generate the mature miRNA and antisense miRNA star (miRNA*) products. The mature miRNA is incorporated into a RNA-induced silencing complex (RISC), which recognizes target mRNAs through imperfect base pairing with the miRNA and most commonly results in translational inhibition or destabilization of the target mRNA. The RefSeq represents the predicted microRNA stem-loop. [provided by RefSeq, Sep 2009] (NCBI Entrez Gene Database, 574450)
Link: http://www.targetscan.org/cgi-bin/targetscan/vert_70/targetscan.cgi?mirg=hsa-miR-493
Set type: microRNA
Association: target gene-microRNA associations predicted using nonconserved miRNA seed sequences
Measurement: association by computational motif search

Genes (353):
ABCB5, MAP1LC3B, PIH1D2, MS4A14, SMLR1, DPY30, SOSTDC1, EID1, MAB21L2, SF3A3, SRSF11, PCMTD2, CADPS, CIDEA, YTHDF2, WDR87, PEG10, KRTAP4-1, DKK1, NCOR1, AHSP, ANTXR1, TBC1D2B, CIAO1, ZNF28,
NLRP5, MCM9, ACAA2, SLC28A3, PRXL2C, PLA2R1, HLA-DPB1, OGDH, KICS2, ANKRD1, PLEKHA5, MRPS10, GNG4, CAPN9, GMPR2, MAD2L1, BACC1, TSPYL1, SNAPIN, PDX1, POLDIP2, GOLGA6L10, CD209, RNASE7, EPB41L5,
TLR7, RABEP1, LGALS3BP, CCNYL1, INA, ELAC2, KCTD2, KCNA3, HUS1B, LOC389831, NGRN, C1RL, TTC39B, ADGRB3, WNT8A, ERCC8, PPP2R2C, SMTNL2, SPEG, CNPY1, ZNF302, TRERF1, GLYAT, EMC1, ZNF816-ZNF321P,
USP4, RSAD2, ISM1, KDM6B, CLEC4M, NLRP9, ZNF292, SUSD4, TEK, GNPDA2, LATS2, PFAS, ACSBG2, SULF1, CDC45, GNE, OPRM1, FERMT1, ORC2, GREB1, CCDC59, URGCP-MRPS24, MRPS24, NKX2-2, PHIP,
TRAPPC10, DNAI2, SYN1, CD36, TNFRSF18, HERC6, CSF2RB, ZNF135, BAIAP2L2, XPO4, TESK2, VSIG10L, HBEGF, PASD1, BRAP, SLC7A4, PIGP, GTPBP10, GAREM2, RAB1A, SOX21, CNPPD1, STK38L, CMKLR1, RHBDD1,
LRRC8C, TOR1AIP2, FAM219B, RBM43, MRPL36, IL20RA, TMPRSS11F, SLC25A51, SLC25A52, SAP130, MACROH2A1, ATP7B, FANCE, ZNF765, ALPI, FGF13, WDR93, MTARC1, TPP1, ST20, GPSM3, ADCY1, PPP4R1, DPY19L4, ZNF691,
PMM2, NUDCD1, MRPL35, RCOR3, ANKRD26, MBTPS1, QPCTL, RERE, AMZ1, MX2, AKT2, LURAP1, PFKFB3, RYR2, BTBD9, ADAMTS9, NFATC3, PLXNA1, SPCS1, ZMYM4, NXPE3, PAK5, PPIL2, GPR83, ZNF865,
GLT6D1, RPL9, SLC25A34, KRAS, ECE2, DEFB127, AHSG, POTEM, UBE3B, KCNV2, GABRG3, RPS23, JHY, BCL2A1, WDR72, RCC2, LIN7A, TDRD1, ZNF558, LRRC10, ATXN1, ADSS1, MARCHF6, BARX2, PNMA2,
STARD7, LPXN, CABLES1, NUP54, KDELR3, CNOT6L, GAD1, SYPL2, SLC35F3, KAT2A, HMGXB4, CTLA4, C1orf50, TRAK1, SPAM1, ASB4, HNMT, LSM11, JAKMIP3, LRRC40, TAGLN3, CFL1, PGAM5, UBXN8, DCAF5,
CST9, RNF152, ZNF468, KIAA0319, PPP1R10, LTA, ITGB5, DOK4, RTL9, NEDD4, APOBEC3H, PRELID2, RNF114, ELOVL7, SURF6, MIS18A, DST, RRBP1, PSME1, MSN, BTBD6, ANKRD34C, LRP3, ADGRG5, U2AF1L4,
ZNF813, KCTD15, MAPK1, MAN2A1, MYO18A, LTBP3, PCK2, IRF6, TLR5, DLX1, LTN1, TMEM222, TAS2R3, HSF5, CELF5, MXD1, C14orf180, ORAI3, AHSA2P, ATP1B3, CLIC2, CCT2, NT5M, PTTG1IP, TRIM45,
ERCC3, MCMBP, INTS14, TDRD3, CLHC1, THEM4, C18orf54, RBM4, SGSM1, ZNF607, AGFG1, RBM14-RBM4, VPS4B, ACSS1, SPRYD4, FEM1A, ALDH1A3, ADCY7, DDB1, ERVFRD-1, FTO, COL6A6, PIGM, XKRX, DNAL1,
ABCC11, MSI1, NKD1, ASAH1, TAT, BNIP3L, VWA5A, SYNGAP1, CACNG6, HSH2D, WIPF1, NDST1, ZNF784, TRIM65, ZNF3, CDX1, TNRC6A, MS4A1, FEZ1, C2orf68, CNN2, PARP9, FAM53B, EPG5, SEPTIN6,
KCNA6, IL17REL, RIIAD1, CHD4, ADORA1, WDR83, SPATA12, TGFA, HHEX, FARP2, TXNDC5, WDR48, LITAF, BOD1, MYO18B, SENP1, GRIN3A, ATP6V1G2, TFIP11, PRR9, ZDHHC5, GNG2, PRUNE2, SERPINA1, POLR3D,
DPPA4, ALG11, CHIT1
